Organism: Homo sapiens
Source: Harmonizome dataset Pathway Commons Protein-Protein Interactions
Set type: interacting protein
Association: protein-protein associations from low-throughput or high-throughput protein-protein interaction data
Measurement: association by data aggregation

Genes (2):
PVR, TGFB1I1

Gene list: PLA2G3
phospholipase A2, group III. This gene encodes a protein that belongs to the secreted phospholipase A2 family, whose members include the bee venom enzyme. The encoded enzyme functions in lipid metabolism and catalyzes the calcium-dependent hydrolysis of the sn-2 acyl bond of phospholipids to release arachidonic acid and lysophospholipids. This enzyme acts as a negative regulator of ciliogenesis, and may play a role in cancer development by stimulating tumor cell growth and angiogenesis. This gene is associated with oxidative stress, and polymorphisms in this gene are linked to risk for Alzheimer's disease. [provided by RefSeq, Apr 2014] (NCBI Entrez Gene Database, 50487)
Link: http://www.ncbi.nlm.nih.gov/gene/50487
